Organism: Mus musculus (genes given as human orthologs)
Source: Harmonizome dataset JASPAR Predicted Mouse Transcription Factor Targets 2025
Set type: transcription factor
Association: target gene-transcription factor associations predicted using known transcription factor binding site motifs
Measurement: association by computational motif search

Genes (2197):
SYCP3, PRAMEF7, VN1R5, SPIN2B, PRL, DEFA6, KRTAP4-5, ALYREF, FBXW12, OR8K3, ZNF34, MRGPRX1, OR5P2, OR8G5, OR4C15, CLDN34, KRTAP4-3, CSTA, GZMB, IFNA7, MAGEA10, H2AL3, OR4A16, GBP6, SERPINB3,
ZNF429, OR10A3, OR5B3, KLRC1, OR4B1, SPATA31F1, OR7E24, EIF1AY, KLK1, TRIM5, CDC5L, TAS2R14, SPOP, OR2AG2, CES2, LOC107987479, FAM9B, TAS2R10, OAS1, KRTAP10-11, OR14C36, H2BC13, NLRP4, RNASE3, SLC22A9,
OR2H1, PRSS2, OR5AN1, OR14A2, SEMG2, NAT8, H2AB2, FPR2, SSX4B, TCL1B, SIRPB1, AADACL4, H4C15, CYP3A5, ACOT1, OR4C45, PCDHB5, MSANTD5, POTEA, AOC1, RDH16, RBMY1D, ANG, CALML5, SLCO1A2,
CHIA, SLFN12L, HSD3B1, TRIM6-TRIM34, SERPINB9, OR7G1, VN1R4, SULT2A1, CLEC2D, AKR1B10, SLC6A20, OR8A1, OR2T7, OR7A17, CCL21, SRP54, COQ8A, R3HDM1, SCD, DLC1, OR7G2, ACMSD, OR5T2, OR2T5, UBL4A,
ATP5MGL, SERPINB6, ZCCHC12, OR4X2, OR4C6, CCL23, ZNF845, MNDA, ZNF780A, GHRL, REG1B, APOL3, ERMARD, CRISP3, OR9K2, BCL2A1, CYP2A7, SERPIND1, OR6C65, IFIT1B, OR9I1, LY6S, ZFPM1, KRT6C, ZNF763,
PCDHB4, OR8G3, ALDH1B1, CMTM1, OR5H15, SERPINB1, DMTF1, SCGN, SACK1H, OR5T3, KLRB1, SERPINI2, CDH15, SPAM1, CHAMP1, OR51F1, CHORDC1, PRR23B, TAAR8, HAMP, S100A9, CCL8, PCDHA4, YIPF7, TRMU,
SYNGR4, CD209, ZNF180, OR8H3, UBOX5, FASTKD5, SOAT1, CYP4F8, MSTN, ITGA10, PTRH2, MEOX1, MRPL37, EVI2B, MICA, OR3A1, ZNF233, OR5AL1, UGT1A3, CPA4, ZRANB3, PZP, SERPINA3, NPEPL1, SLC49A3,
SPMIP9, ENTREP3, NSMCE4A, ORM2, NANOS1, TNP2, OR2AK2, PRPS1L1, OR5D18, SMIM44, RXFP4, DNAJC25, TTR, DGCR6L, DCTN1, SIGLECL1, SCART1, TAS2R13, CES3, PAIP2, GAPDH, OR5F1, SLC1A7, CYP4F2, CATSPER1,
DENND6A, IL22, SPINT4, SIAH3, ASIC2, NAPSA, TNFAIP2, ATF3, KCNMB3, AGXT, MEIG1, SLC26A1, GNRHR, DDX18, SPAG11A, TCP10L, OR10H2, NDUFA3, KDELR2, FYN, LYVE1, SLC25A44, ENPP3, ACD, PRKD2,
ERVFRD-1, ABCA4, MMP1, FAM236B, SENP2, GPR34, LZTS1, TMEM9B, ZNF148, GPR161, RNF7, NUP160, CYP4F12, DUSP28, PIKFYVE, PHF11, IFRD1, GSTT2, NINJ2, PRXL2C, DYNLT1, HAVCR1, OR10G9, BSPRY, SARNP,
PNRC1, MUC5B, PRX, RNF14, PPP4R3C, EPS15L1, FAF1, RNASE12, C1QB, OR5D3, OR56B1, RGS5, SAP18, USH2A, CAPZA2, PFKFB3, CXCR2, ATP6V1C1, CHD9, ELAC1, SDR16C5, COX18, RDH12, FASLG, OR52R1,
MMP12, ZNF367, ACAA1, NOL6, SLC48A1, OLA1, SCGB3A2, OR1A2, UGT1A7, UBA2, CCDC169-SOHLH2, PRDX5, KIRREL3, OR2Y1, CD59, STX18, CMTM2, TMEM143, KRTAP16-1, HINT1, CHADL, GNAO1, GSDMC, OR4F17, OR10AG1,
SAR1A, NYX, TEX35, OR52N1, SLC13A1, NPRL3, UBXN10, POLA1, FAM174B, UBE2G2, SLC4A4, COX5B, VIPR2, SPRR4, CPAP, IRGM, DESI2, ETFBKMT, OR11H7, VCAN, UBAP2, DDX59-AS1, GOLT1A, CD300LF, IL21,
NAA20, OR4C16, GZMM, ABRACL, GPR61, FKBP5, GRM7, GIMAP5, HFE, ATP5MJ, CD200R1, RYR3, FOXR2, NUCB1, KRTAP13-3, REXO2, TRAPPC3, BPIFB4, MAPDA, SPEM1, DSG1, OR5M9, ENTHD1, GPR153, SIL1,
TAAR1, REX1BD, OR9Q1, FAM110D, TMEM125, ADORA3, TMIGD3, OR56A4, BHLHE22, CDKL2, ATF6B, LY6G6F, LAP3, ACKR2, DCUN1D1, PRNP, IL36A, LRRC71, SOCS4, ITGB6, SLC35E2B, ABRA, ARRDC5, CSRP1, IMPG2,
ZSCAN18, GNG5B, WDR74, ST6GALNAC6, CD300C, PCDHGA4, SLC23A1, ARHGAP9, BPIFA1, TIRAP, CALR, MYH7B, OR5M1, RETNLB, PSPN, GPAT2, PLSCR5, OR52A5, CREB3L4, PTP4A3, LYG1, OPA3, RANBP2, TMEM179, ARL2,
FMO4, SLC22A14, AOC2, NRDE2, MLIP, TNFRSF10D, KIF18A, METTL15, SMIM40, RPP38, IRAK4, PUS7L, H2BC4, NOXRED1, IGDCC3, SHBG, GPATCH2, SPATA17, CDC34, RSPH3, OR10Q1, NEU3, FN1, MMP3, AMMECR1L,
MAGEB18, RUNX1, NPHP1, DNPEP, TMEM154, CLSTN1, OR10X1, CCM2, IFT172, TTC23, ATG4B, CIMIP7, RNF133, MS4A4E, PRKCSH, KIR2DL4, ALG2, ADHFE1, PCDHA8, ATAD1, TMEM100, ENGASE, INS, MEIOC, AKAP14,
PHGDH, DPP8, SOD3, H2AC4, GBP4, CT45A10, ELF5, LRIF1, NOX3, OR4K2, PALM, MAGEB6, LRRC41, MX1, SNRNP200, TAF9, COL17A1, REPS1, OR2A14, PCDH12, ZNF638, SEMA3E, SLC37A4, PSMD9, TREX1,
TAC4, TAS2R46, SMIM5, STX12, MORN3, VPS33B, SULT1E1, IGFBP1, CFAP73, FBXW10, GADD45A, GNAS, FSD1L, SLC10A6, GBP5, PGAM2, ARHGEF33, DMAP1, GUCA1ANB-GUCA1A, ZKSCAN4, TELO2, MCM7, PANX1, LRRC3B, CCL27,
KISS1, MRPL1, LOXL3, ZNF804B, OPRK1, TUBB, OR5L1, SPATA3, KRTAP13-2, IL13RA2, B3GNT5, TMC2, FSHB, ARHGAP32, SKA3, MRPL57, MS4A14, ERCC5, TCEA3, HEMGN, SDCBP2, H6PD, BHMT, KRT84, TANK,
STRIP1, TRIM55, KCNK1, CTSF, ZBTB24, MROH9, FAM110B, SLC35F2, CCDC136, HRCT1, OR4Q3, SNRPB, LPAR2, PHF7, MAGI1, PPY, FXYD7, TAS2R40, CAGE1, RIOK1, CES1, WRN, TMEM35B, CHCT1, ACE2,
ALKBH5, DUSP11, LMAN2L, EIF3G, DAB2, ARL5B, GLRA2, EPS8L2, CFAP97D1, LRRC37A2, CNTD1, COA3, TFB1M, SLC36A1, CDH19, CCDC13, ARMCX5-GPRASP2, GPER1, ADSL, MMP14, RFX6, KCNT1, SPX, PTPRA, MUC16,
IL4I1, TSSK4, EHHADH, CDRT4, ZNF724, MYCN, ZNF830, CCT6B, LASP1, PXMP2, NOCT, FPGT-TNNI3K, SLC8A1, WDR1, VPS25, PMP22, LRRC27, STK32C, MCTP1, AP2M1, CXCL10, ZC3H7B, NDUFS7, PPP1R37, HMOX2,
GALNTL6, BCO2, NUF2, CABP2, OR5B12, GABRR1, MED7, EPHX1, TMEM138, DNAH7, CNGB3, ACVR2B, NPC1, MLXIPL, GMNN, OR10G2, RMP64, PPP4R1, OR1I1, YOD1, ADAM9, ZAN, PAFAH1B2, SIK3, GDNF,
RSPO2, NIPAL1, LMAN2, DEFB115, DNAH2, FMO1, OR2A1, SPPL2A, OTC, LCA5L, ZNF627, BPIFA3, KPTN, SERPINB5, VTA1, NDUFB11, CCR8, COX7A1, MBOAT7, CORIN, RMDN1, SMCO3, OR5K3, HOOK3, PPP1R17,
EGFR, UBE2E2, STAT3, ALDOC, LOC112694756, CMTM6, EGFL7, TNNT3, ZNF503, OOSP2, PCDHA5, ZFAND2B, RFC2, NWD2, TOMM22, PGAP3, TMEM17, HEATR4, ENO1, KCNMA1, SLC10A1, STYX, CBR1, PHYKPL, DPEP2,
LGALS14, ARHGEF10L, IL18BP, TTC29, TMPRSS13, CAPN13, CCDC28A, OR8K5, GAL3ST3, GPNMB, ITLN1, IL36RN, UQCRB, TYW5, LRRC4C, PPFIA2, CCDC200, MS4A6A, GPX3, ZNF226, DLK2, HGH1, TMEM247, FLVCR1, CSF2,
PRIM2, SYCE1, SH2B2, GNPDA2, CHAF1B, IL5, TRAF1, BORCS7, CSNK2B, VPREB1, OR5AS1, BSND, TMEM95, TOR1A, IGSF23, ATP5ME, PATL1, DYNLT2, KCTD8, KRT77, PLIN4, IFIT3, SPOCK2, OR2W3, CYBB,
TRIM36, PACRGL, SLC35B4, CD1D, WDR17, IFT27, H2BC18, UVSSA, GLMN, LRRC30, RHOD, ALDH3B2, ADGRG6, SS18, RNF19A, NIBAN2, TEDDM1, IL7, TEX13D, RAPGEF5, TCEAL1, PTGDR2, OR10G3, RUFY1, METTL14,
ZNF784, ALLC, SPTBN5, TEX29, DNAJC14, KHDC1L, RGS20, KCNN3, CTAG1B, ZNF665, VWA5A, SOHLH1, LDHD, KCNJ3, DEPP1, OSER1, LZTS3, GSR, CALHM6, TRAPPC11, GNS, UBE2S, KCNS2, TMEM240, SLC34A3,
TFAP2A, GALNT17, CCDC66, CDK2AP1, MFAP1, IL25, ASB8, PI15, TMEM236, OXGR1, LEP, SLIT3, NOMO3, OTUD7A, HNRNPH2, MRPS11, ING4, NDUFB6, FOXA3, PARP4, CUL1, ETFRF1, DNAI7, AIFM2, RGS18,
LONP1, MAU2, SUGP1, NEURL1, SERPINA1, SLFN14, OR5K2, GALNT11, GRAMD2B, LCMT2, BMP15, PVRIG, IDO2, ACOT4, HENMT1, MAL2, OR4C5, COPS3, PPP2R2B, TRH, MMP13, ADCY10, OTOA, CHRNA2, OR51M1,
LRRC8C-DT, PATE4, LINC02268, CIMIP2A, PKD2L2, MS4A12, FNDC11, DEF8, CHRM2, GPR149, TRIM52, OR9G4, DUSP14, HSPBAP1, CTF1, SNX32, SYNDIG1, ALDH9A1, SLC4A5, SLC43A2, SH2D1A, IER5, PRICKLE1, PGM2L1, SLC43A1,
UTY, GRK6, KCTD15, ILF2, SLFN5, ADAM20, ASCC3, GNPDA1, WDHD1, OR10H3, RAB27B, SLC44A5, LOC390937, GPR141, CKS1B, ZKSCAN8, HSPB8, DARS1, CLCA1, ALDH1L2, MSH2, GRHL3, HOATZ, YPEL1, CARD14,
BAAT, WIPI1, DENND10, PCDHA9, CRYBB1, CYCS, ZMAT1, COL6A5, TMEM217, TMOD4, CDK15, CPXM1, WDR20, CYLC1, KMO, PRR14L, NME7, FAM217A, METTL4, CACUL1, NIPBL, ANO7, GEMIN8, CCR9, TMC1,
MUC3B, M6PR, FGD2, MED10, GABRB3, NCOR1, PIGL, EI24, LBX1, INTS5, KDM4A, ID3, SPATA32, TNS4, HBQ1, KRT16, SALL4, PSD3, SLC25A37, DNAAF3, SETX, PPM1A, ACSBG1, GNAT1, AVPI1,
CREB3L3, MCIDAS, DCTN2, BCKDK, PCDHGA5, RASEF, NBAS, FAM167A, URM1, FXYD3, SLC12A3, SLC35E1, ARG2, PAOX, H2BC5, NECAB3, ZNF473, CALCRL, GNG12, DAND5, VSIG1, SBK1, SF3B5, HYKK, RBM45,
VRK2, CCNL2, RAC2, CLVS1, PCIF1, F5, FAM219A, TIFAB, CWF19L2, BTF3L4, SPAG8, WFDC13, LYPLAL1, CEP83, OR52D1, XTBD1, FANCD2OS, REL, USP6NL, ALOX15B, TPSG1, SAAL1, PTPN22, RPS6KA4, NEIL3,
CENPC, SNN, SEC22B, CYP19A1, NOPCHAP1, GCC1, SOX15, LYSMD3, BRSK1, FAXDC2, TMEM248, BCL7B, SERINC3, TSGA13, CYP4B1, ACTC1, ALPK1, TYSND1, SPATA21, VDAC2, SPTA1, LAYN, DEFB130B, P2RX2, POU2AF2,
EPG5, BUB1, ALKBH7, OR10J5, ELOA, DEGS1, TRIM65, SRPK2, CIP2A, G6PC1, TMEM121, PRSS54, OR13D1, FER1L6, HEPACAM, EVC, CDX4, TSLP, PPEF2, NAT14, TLL2, OR52J3, CTXN3, LACC1, TNFAIP6,
PRDX4, ARHGAP40, OLAH, CELF2, SEC16B, SUSD4, FREY1, VIT, DDX56, CRTC2, HDAC8, MCC, SCAND3, PLA2G10, RRP15, THG1L, OMD, STK38, NDST4, TAF2, MYBPHL, TBP, SLC17A4, TKTL1, NR1D1,
GATAD1, CD53, NAP1L4, GDI1, ARSJ, TTC22, THBS1, NHS, AP3S2, PIERCE1, DUSP21, GNB5, COLEC11, PDE6B, SUSD6, ALDH1A1, GPM6A, RHOBTB1, FHL5, DPEP1, EFEMP2, PMVK, IL12RB1, SDR9C7, ADRM1,
ASTE1, EP400, CDK4, QARS1, SLC25A39, OR2B11, SURF4, STKLD1, OR5W2, B3GNT2, CLNK, MTIF3, MOCOS, DSG2, BECN1, DFFA, CPNE3, WFDC8, IMPDH2, LYRM7, FLT3, FAM241B, FMO3, NDUFAF6, SMPX,
SRMS, BHLHE23, PEPD, LHFPL5, NHP2, KCNE2, TDRD5, RRAD, CASP6, VSTM5, KIF4B, NUPR1, MPP3, YEATS4, TTC38, EDDM3B, SYTL5, IFT38, CHODL, IP6K3, DHX58, CELA3A, DCAF8L1, DENND2D, STRA6,
ZPBP2, ATOH7, METTL21A, EIPR1, COL9A2, RSPH10B, CYP4V2, SIRT4, IMPACT, PTGER4, ZNF365, ZNF212, MIMS2, SHANK2, ALDH18A1, COL6A6, ST3GAL6, PNKD, PTTG1IP, TBC1D25, INTS6L, CEP170B, RPL39, RAB18, TRAPPC13,
SHLD3, PRND, TMEM223, TENT5D, LUZP2, RNF225, TCF15, RPS27L, ADCY7, EIF4G1, CLPTM1L, ITPR2, MMP8, SLC2A10, PRSS22, COPS5, CSPP1, SLC4A9, ADM2, CSTPP1, POGLUT2, RBL1, GABRR2, GSDME, CLDN8,
DHX8, CFLAR, PLEKHA1, NUP50, IMPG1, AADACL2, SMOC1, OR7D4, TRIM69, GPR171, AMOTL1, MMP16, RBBP8NL, BLNK, ZFYVE27, ARHGEF9, DPH2, NUBPL, ATG4D, FAM111A, USP37, AOAH, FAM47E-STBD1, IFI44, TADA1,
FABP1, CDC42EP3, ZG16, SNAPC4, SLC24A5, STAT2, SPG7, NEDD1, HUS1, SPMIP10, PPP1R15A, PLEKHA4, IL4, HHIP, ZCCHC4, CCDC154, TRIM2, SNX22, SLC25A27, PARD6B, FABP2, YWHAH, GMIP, CCDC25, TTC6,
BARHL2, LY6G5B, MMACHC, NAA10, ARHGAP4, ARHGEF16, ANKRD34C, MYT1, SEC61B, GRM3, OMG, TAL2, DCAF12, GTSF1, CDK20, DLGAP2, SLC17A8, ST3GAL4, PLAC8L1, UNC119, GSTT4, CNIH4, BAZ1A, PRPF39, DYRK1B,
ANGPTL8, LINGO4, TRPT1, WNK3, NUDT22, RFXANK, OR8U1, GPD1, NAP1L1, ZNF324B, GIMAP4, SPMAP1, OTUD7B, MLLT10, TMEM114, PRKCQ, ADH6, CLEC1A, HDAC10, OR5B2, GYS2, SESN3, ANGPT1, PTH2R, GNA11,
C1QTNF4, TMEFF2, VASH1, KDM4B, B3GALT4, HOXA10, DNASE1L3, PACS2, P2RY12, CRYZL1, NMS, HORMAD1, PLEKHS1, SUPT20HL2, MAPK7, SLX4, CFAP299, SMIM18, AATF, APOH, OR4C11, CARNS1, SLC10A3, SLC35D2, SLC28A2,
SLC16A3, ADAM22, PHC1, ANXA7, PTCH2, FEM1C, OR6K3, RHOJ, DUSP10, CNNM3, REG1A, LRRC26, SEPTIN3, TUBA8, TEX22, TPH1, SLC35F5, MMAB, DXO, WHR1, PLAT, NAT10, ARFGAP3, TMPRSS15, PDE6C,
RHPN1, NOP10, SFRP4, CD109, TECTA, ZNF414, MRPL38, FCF1, AREL1, DRC1, TMEM267, LYPD2, HBA2, LIPN, YES1, ADAR, ABCC5, PLEKHA8, HERPUD1, C1QL2, SERPINB12, RASL11A, PTGFR, IFT140, MRC2,
PCDHGA7, NADSYN1, DOCK10, PXMP4, TMEM222, FLOT2, MANBAL, GCM1, MC2R, NME5, CATSPERE, LRIT2, NTN4, ANKRD23, RAD51AP2, SPA17, ATP6V0D2, SLC25A41, GHRHR, EXD1, OR51B6, NXF2, PABPN1, TREX2, GPR142,
FCGR2C, CIMIP4, CYB561A3, MIER1, TBC1D24, RHOG, CLDN20, PECAM1, IGLON5, LHPP, SRBD1, NUCKS1, ANAPC4, NANS, POU2AF1, SGSM3, TBPL2, VSIG10L, PHKA2, CRYGN, UBE2T, CACNA2D4, GLB1L3, RAB3A, CFAP91,
RAPGEF1, ZFP57, CHST9, CPA6, RBL2, SLC6A8, PPP1R1A, PCDHGA2, EIF3A, FAM120A, KCNH5, DLEC1, ADRA1B, ASH2L, FDCSP, DZIP1L, P4HB, TM2D2, MMP19, SRP14, ZNF639, HACD3, LCT, RRP1B, PIR,
FSTL1, GBP2, EFHC1, OR52E6, MXI1, TRMT13, TSPAN10, BBS4, SGCA, SEC14L2, PROCR, PSTK, AQP9, SLCO2A1, MGAT5, KCNIP1, PCK2, MAP3K7, SDR39U1, SLC4A2, CDK5, SYNE1, ADH7, PCDHB16, VGF,
NUDT21, OGFOD1, MKLN1, CXCL9, OR52E5, SLC11A2, TCAF2, HPRT1, SPMAP2L, SLC6A19, MADD, NFRKB, SLC38A3, CASC3, ADAMTSL3, NOX1, BCLAF3, LTBP1, TRIM10, IRF2BPL, SEPTIN11, LDAH, U2AF1, SPOCK3, MTMR9,
FAM171A1, MIPEP, SUCLG1, PAQR7, DTD1, HSPH1, PRR5, DPPA3, SYTL1, JUN, SRL, DEPDC1B, ABLIM2, IL18, SMIM10L1, ZNF76, CLN5, ICAM2, RGN, SLAMF8, RNF128, OR6B3, WASL-DT, LDB3, SLC6A3,
PARD6A, SLC46A3, ZBTB9, EGR2, MCEMP1, DCP1A, FRMD7, PTGER3, SMCO2, IL17F, ATP13A5, YWHAE, ABCB1, RETN, LRRC4, ZNF791, SMIM47, MIB2, IFI35, VDAC1, TMEM86B, MAP4K1, NDUFC2, RYR1, NUP214,
CCDC126, FNIP1, NR2C2AP, RPP25, PTGIR, FUT8, UBXN4, LRRC20, BSN, CNOT6L, TMEM144, DNAH1, SLC35A2, RCN1, SCARB2, H2BC1, H2AC1, NCF4, HSD17B7, SFT2D3, PLD3, TOPAZ1, SMIM35, GPR50, CHCHD1,
TBC1D1, TXNL4A, MED6, INTS1, TRAF3IP3, ASIC4, B3GNT4, SLC22A5, CYP2R1, TACR1, OPN4, PSME2, SERPINB13, CAPNS2, JKAMP, LELP1, CRYAB, LIX1, MTCL3, CRAT, ERI2, REXO5, TOP3B, EXT2, ISOC2,
DKK3, HCAR3, STPG2, NOL12, SPCS3, SMIM29, NLRP10, SOAT2, EBF4, SMIM24, VIL1, VCPIP1, TCEAL6, OR9A2, DRD1, VEZT, FGD6, APOBEC4, TMPRSS4, ZNF561, SH3BP1, WNT5A, FAM20C, RAMAC, LGMN,
OR2W1, DRC2, F2RL3, NXNL1, TAS2R41, APPL1, GPATCH2L, TRNT1, NMNAT2, FTL, DNASE1L2, CLEC4M, CCL5, IRF3, KLC4, SPINK9, AGBL5, EMB, CRMP1, PLGRKT, CD274, SLC12A5, CER1, CRAMP1, SLC6A4,
TGM7, ZWINT, RHBDF2, SYT4, CHD1L, UCP2, SLC38A1, CABLES1, SCHIP1, PNMA8B, LIPM, TCAP, TKTL2, F13B, CSGALNACT2, USP44, SYCE3, SIPA1L2, OR6C2, SUPT5H, ASPRV1, SLC16A13, ACE, KLRK1, RBM10,
OR8D1, ERMP1, CLEC4G, TMEM52, LOXHD1, ZP3, CDC42SE2, IRAK3, ARFRP1, TFAP2D, UBE3B, GNPNAT1, BLTP3B, LANCL2, WDR47, RPGR, ZDHHC7, LRRTM4, DNAJB5, FBXO32, AKAP8L, CIITA, UMODL1, PFN1, MRPL51,
NCAPD2, ARHGEF19, UQCRH, PBX4, PDE4B, ZNF655, PRRC2A, ATF5, KRTAP29-1, MAEL, CNTN3, NEIL2, RPIA, CDH23, OTOL1, SLC38A10, CD40LG, MTA3, KLHDC7B, IFNE, HIBADH, EMC3, FANCD2, UFL1, GSG1,
ZNF510, COX4I2, ADAMTSL5, NUTF2, STK35, PLEKHH2, AIDA, DQX1, MGAT4D, RAB8A, DOK5, SAFB2, NME8, HEPH, SGO2, COX7B2, MYCBPAP, RPAP1, CEP44, KRT33A, SLC16A1, SHB, NHLRC3, RPS6KA2, RAMP1,
TAF1C, CEP85, KCTD17, LDLR, TPBGL, APOA4, TRPC4AP, MDFIC2, PSORS1C2, ATP5MF, FZD8, SNAPC5, CD226, RHOQ, PON3, ZNF475, KRTAP4-12, RGS21, POLR1D, MRGPRG, LIPK, TMEM91, PSMC1, BRIP1, TLCD5,
OR1B1, DTD2, PYGL, MLST8, ACOT12, BBOX1, SLPI, PPFIA1, PRSS58, OR10V1, RPS14, THPO, CATSPERZ, SERPINA6, AFG2B, KBTBD3, SGF29, OR12D3, ZSCAN5B, SHROOM3, NR1D2, ABTB1, ATF7IP, GRIA3, PODNL1,
MAST4, RNF43, PREB, TAOK2, RRAGB, SLC17A9, DELE1, FUT9, ARHGAP42, MAGI3, GIGYF1, SNRNP25, TRPV6, FNDC1, RNF150, MYL3, OCSTAMP, INSYN2B, ASPHD2, SAXO4, HSD17B6, DES, PCBD2, HMCN1, DYNC2LI1,
EPPK1, IFT22, KCNV2, LECT2, HSPA12B, DDX3Y, CCDC158, ACOX1, TEN1, MOGAT2, MMP9, LRIG3, UBQLN3, TRPV2, KHDC4, SYNRG, SMIM23, RBM8A, TMEM98, G2E3, PPP2R3A, PLEKHO2, CFI, MPZ, RPTOR,
NUAK1, THADA, ATP10D, AK5, ATP2B4, MAP4K2, TAFA4, GSK3B, MAGOHB, RHOV, POLR2A, PNRC2, AVPR2, XPNPEP2, FANK1, PIGT, KRT36, TAS1R3, GPANK1, SLC9A1, CDHR5, DNAJC16, C1R, CTAGE9, ANGEL1,
GALNT9, BTBD8, TP53, ACAA2, CLDN11, GPR85, HACD2, ITM2C, DPP10, ABT1, BRWD3, FAM20A, NEURL4, MS4A1, IL27RA, LOC124905743, ABCD3, MYLK4, PDPK1, PHOSPHO2, CFAP210, SRFBP1, DLGAP1, TMPRSS5, NLRP2,
LRP10, CORT, R3HDM4, VSIG2, CAPN7, S100A3, MAFG, MBTD1, SLC19A1, GNAI2, SPATA31D4, FAM3D, SOST, FOXP3, PDGFD, MYEF2, PRR19, ABCC3, LMTK3, KATNAL1, SCGB3A1, GCNT7, SNCG, PLA2G15, UBE2L5,
CLEC4C, DNAJA3, VASN, C1GALT1C1, COX6A2, DRG2, HEATR3, NPVF, GSTP1, TM6SF1, BUB1B-PAK6, RPLP1, CCNK, DPYD, SOX21, RAB11FIP4, PRSS38, ADRA2C, BMP5, SEC24C, SLC36A2, ACTR1B, CST9L, METTL13, KCNJ1,
RPLP2, RCAN1, GALP, CDHR4, OR11H4, NPTX2, KRT2, GUCY2F, PWP2, PBX2, CCR5AS, DCAF12L2, SNTN, DOP1A, KLHL21, DNMT3A, IL2RA, WDR41, GDF5, TMEM129, DNASE2, OR5AC2, SDF2L1, DAPP1, KBTBD4,
NDUFS3, POLR3F, DZANK1, ZNF397, NFU1, CCDC124, GABRR3, KRT4, OR2D3, OR4E2, ITGB7, IL34, TSNAX, TMT1A, MPZL3, NFAT5, SLC26A5, ZNF570, CC2D2A, MUC20, LGSN, EIF2D, PSMD14, WDR11, RBM15,
HOXB6, FABP7, NFIB, OPALIN, CATIP, IQUB, FETUB, DTX4, LLGL1, AQP4, GPIHBP1, DMPK, POLR3E, PLPPR3, CIB4, SELENOP, RASGEF1A, CHRM5, PPP1R3G, TANGO6, CPNE7, RAMP2, LRRFIP2, PSMB3, PEX2,
OR52B6, CDSN, E2F4, ZC3H12B, FAM131A, IBA57, MPLKIP, PAM16, CAV3, ELAVL4, SV2B, MICAL3, NOAZFP, LCN9, FFAR3, TRIM22, AMN, CCL2, RPRM, KIF2B, TTLL2, KLHL38, OR5D14, SHMT2, DDX41,
TRIR, REP15, IPO4, IL4R, RAB17, IFI44L, RBM47, TMEM135, SLC26A6, RGS4, CLEC4A, GARIN1B, TRPM4, RNF157, HSFY1, RXRA, GLB1L2, CITED2, OR4C46, EGF, PRC1, CRABP1, RWDD4, SPART, CERS2,
NCBP2, NCBP2AS2, MOB3A, FAM186A, GPR31, ALPK2, SELL, SND1, SLC9D1, SH3TC1, DNAH14, TEDC1, ARPP19, SHOC2, LYRM1, ABI3BP, ACR, RHOBTB2, LMTK2, GPR143, ACTR10, PANK2, SCGB1C2, RSPH14, MRPS24,
CNGA2, ANKRD44, HYDIN, OR52L1, IGSF1, MRPS30, ACP6, CYP1A2, MPV17, CNTN2, KDM4D, NDUFA2, IFI30, STK4, FATE1, SELENBP1, FUNDC2, CPA1, NUDT19, PAICS, VPS72, ZNF593OS, POLE3, ANKRD10, DEFB132,
PHACTR3, WASH8P, FBXO17, STOM, ACTL6A, OR13J1, MOGS, NDUFAB1, ACADM, FKBP1C, MROH2A, RHOB, TNIP3, WAPL, DIAPH3, CDK3, MCM5, WTAP, KLHL34, RAB39A, DCAF17, BBS5, PRPH2, FAM220A, SMIM10L3,
CCR2, PIGH, CST3, KCNJ13, AP4S1, TMEM208, VWA5B2, SPEM2, NOX4, TET3, MROH5, CD27, TECPR2, CINP, RFC5, PLPP2, MUSK, DSEL, POPDC2, CASKIN1, SYT13, CD2, MUTYH, TOE1, GZMA,
ZDBF2, CD164L2, HTR5A, RAB13, EVI5L, KRTAP5-11, SLC35G1, L3MBTL1, TMSB10, MYF6, ZDHHC18, MAP3K8, IST1, LCE5A, BTG2, OR10AD1, OR1M1, LGALS12, TMEM233, SGPP2, KLHL35, ZDHHC12, SPINK14, ADAT3, DUS2,
ZNF775, TRIM63, VPS37D, NMUR2, NDUFB8, HOPX, CHCHD6, NRG3, NANOS2, LIN7A, B9D1, WFDC9, TRPM1, FGD3, BPHL, TRAPPC12, LMBR1, HLA-DRA, RUNDC3B, TEP1, RHOF, CCDC71

Set: Mafb
v-maf avian musculoaponeurotic fibrosarcoma oncogene homolog B. The protein encoded by this gene is a basic leucine zipper (bZIP) transcription factor that plays an important role in the regulation of lineage-specific hematopoiesis. The encoded nuclear protein represses ETS1-mediated transcription of erythroid-specific genes in myeloid cells. This gene contains no introns. [provided by RefSeq, Jul 2008] (NCBI Entrez Gene Database, 9935)
Link: https://ncbi.nlm.nih.gov/gene/16658
